Germinal center B cell, Undefined
Mus musculus, CellMarker 2.0

Cell Ontology: CL:0000844
Tissue: Undefined
Condition: normal

Marker genes (10):
- Aicda (activation-induced cytidine deaminase): company (PMID )
- Bach2 (BTB and CNC homology, basic leucine zipper transcription factor 2): company (PMID )
- Bcl-6: company (PMID )
- Cd19 (CD19 antigen): company (PMID )
- Cd81 (CD81 antigen): company (PMID )
- Fas (Fas cell surface death receptor): reported as CD95; company (PMID )
- GL7: company (PMID )
- Igh-V7183 (immunoglobulin heavy chain (V7183 family)): reported as IgG; company (PMID )
- Irf8 (interferon regulatory factor 8): company (PMID )
- Pax5 (paired box 5): company (PMID )
